microRNA set: ear development (GO:0043583)
Species: Mus musculus
Database: miEAA, GO Annotations indirect mature

microRNAs (63):
mmu-let-7b-5p, mmu-miR-106b-5p, mmu-miR-10a-5p, mmu-miR-1187, mmu-miR-1188-5p, mmu-miR-1192, mmu-miR-124-3p, mmu-miR-125b-5p, mmu-miR-141-3p, mmu-miR-149-5p, mmu-miR-15a-5p, mmu-miR-16-5p, mmu-miR-17-5p, mmu-miR-181a-5p, mmu-miR-1894-5p, mmu-miR-1904, mmu-miR-1941-5p, mmu-miR-195a-5p, mmu-miR-200a-3p, mmu-miR-200b-3p, mmu-miR-200c-3p, mmu-miR-204-5p, mmu-miR-210-3p, mmu-miR-223-3p, mmu-miR-24-3p,
mmu-miR-26a-5p, mmu-miR-29b-3p, mmu-miR-301b-3p, mmu-miR-3071-5p, mmu-miR-3098-3p, mmu-miR-3105-3p, mmu-miR-329-3p, mmu-miR-338-5p, mmu-miR-339-3p, mmu-miR-340-5p, mmu-miR-344-3p, mmu-miR-344c-3p, mmu-miR-34a-5p, mmu-miR-362-3p, mmu-miR-362-5p, mmu-miR-377-3p, mmu-miR-429-3p, mmu-miR-449a-5p, mmu-miR-466a-5p, mmu-miR-466d-5p, mmu-miR-466e-5p, mmu-miR-466i-3p, mmu-miR-466i-5p, mmu-miR-466k, mmu-miR-466l-5p,
mmu-miR-466p-5p, mmu-miR-466q, mmu-miR-495-3p, mmu-miR-497a-5p, mmu-miR-500-3p, mmu-miR-501-3p, mmu-miR-503-5p, mmu-miR-541-5p, mmu-miR-654-3p, mmu-miR-686, mmu-miR-690, mmu-miR-878-5p, mmu-miR-9-5p
